RRP7A (Homo sapiens): relations recorded in curated interaction databases

RRP7A interacts with ABT1 (BioGRID) [PMID 33961781]; ACIN1 (BioGRID) [PMID 22939629]; ANAPC15 (BioGRID) [PMID 33961781]; ANOS1 (BioGRID) [PMID 33961781]; ARMC7 (IntAct/BioGRID) [PMID 32296183]; ATP4A (IntAct/BioGRID) [PMID 26186194, 28514442, 33961781]; AURKA (BioGRID) [PMID 32989298]; BEND3 (BioGRID) [PMID 33961781]; BIRC3 (BioGRID) [PMID 30948266]; CAMK2A (IntAct/BioGRID) [PMID 26186194, 28514442]; CDCA7L (IntAct/BioGRID) [PMID 32296183]; CFAP141 (BioGRID) [PMID 33961781]; CFTR (IntAct) [PMID 36012204]; CHD3 (BioGRID) [PMID 28977666]; CIT (BioGRID) [PMID 31586073]; CRMP1 (IntAct/BioGRID) [PMID 26186194, 28514442, 33961781]; DCPS (BioGRID) [PMID 29478914]; DDX21 (BioGRID) [PMID 22939629]; DOT1L (BioGRID) [PMID 35850772]; DPYSL2 (BioGRID) [PMID 26186194]; DPYSL3 (IntAct/BioGRID) [PMID 26186194, 28514442, 33961781]; EBNA1BP2 (BioGRID) [PMID 22939629]; EHBP1L1 (BioGRID) [PMID 33961781]; ESR1 (IntAct/BioGRID) [PMID 31527615]; ESR2 (BioGRID) [PMID 29509190].
RRP7A interacts with FOXA1 (BioGRID) [PMID 27926873]; G3BP2 (IntAct) [PMID 34901782]; GADD45G (IntAct/BioGRID) [PMID 32296183]; GNG2 (IntAct/BioGRID) [PMID 26186194, 28514442]; GNL3 (BioGRID) [PMID 22939629]; H2AB2 (BioGRID) [PMID 33961781]; H2AB3 (BioGRID) [PMID 33961781]; H2AJ (BioGRID) [PMID 33961781]; H3-7 (IntAct/BioGRID) [PMID 26186194, 28514442, 33961781]; H4C1 (BioGRID) [PMID 30804502]; H4C11 (BioGRID) [PMID 30804502]; H4C12 (BioGRID) [PMID 30804502]; H4C13 (BioGRID) [PMID 30804502]; H4C14 (BioGRID) [PMID 30804502]; H4C15 (BioGRID) [PMID 30804502]; H4C16 (BioGRID) [PMID 30804502]; H4C2 (BioGRID) [PMID 30804502]; H4C3 (BioGRID) [PMID 30804502]; H4C4 (BioGRID) [PMID 30804502]; H4C5 (BioGRID) [PMID 30804502]; H4C6 (BioGRID) [PMID 30804502]; H4C8 (BioGRID) [PMID 30804502]; H4C9 (BioGRID) [PMID 30804502]; HBP1 (BioGRID) [PMID 29911972]; HNRNPC (BioGRID) [PMID 22939629].
RRP7A interacts with HNRNPH1 (BioGRID) [PMID 26760575]; HNRNPM (BioGRID) [PMID 22939629]; HNRNPU (BioGRID) [PMID 22939629]; HP1BP3 (BioGRID) [PMID 22939629]; JUN (IntAct) [PMID 25609649]; KIF18A (IntAct/BioGRID) [PMID 26496610]; LINC02910 (BioGRID) [PMID 33961781]; LRRC46 (IntAct/BioGRID) [PMID 26186194, 28514442, 33961781]; MAPK6 (IntAct/BioGRID) [PMID 21900206]; MAPT (IntAct/BioGRID) [PMID 28514442]; MATR3 (BioGRID) [PMID 22939629]; MECP2 (IntAct/BioGRID) [PMID 28514442, 33961781]; MEN1 (BioGRID) [PMID 35850772]; MKI67 (IntAct/BioGRID) [PMID 26949251]; MNDA (IntAct/BioGRID) [PMID 25665578]; MPG (BioGRID) [PMID 23537643]; MYBBP1A (BioGRID) [PMID 22939629]; MYC (BioGRID) [PMID 36424410]; MYCN (BioGRID) [PMID 35013218]; NAP1L5 (IntAct/BioGRID) [PMID 26186194, 28514442, 33961781]; NCSTN (BioGRID) [PMID 22939629]; NFIA (BioGRID) [PMID 22939629]; NOL6 (IntAct/BioGRID) [PMID 26186194, 28514442, 33961781]; NOLC1 (BioGRID) [PMID 22939629]; NR2C2 (BioGRID) [PMID 30463901].
RRP7A interacts with NR3C1 (BioGRID) [PMID 31182584]; PDCD11 (BioGRID) [PMID 33961781]; PLEKHA4 (BioGRID) [PMID 31091453]; RAF1 (BioGRID) [PMID 36244648]; RANBP2 (BioGRID) [PMID 22939629]; RBM39 (BioGRID) [PMID 22939629]; RNF2 (BioGRID) [PMID 24457600]; RPL18 (IntAct/BioGRID) [PMID 28514442]; RPL18A (IntAct/BioGRID) [PMID 28514442]; RPL24 (BioGRID) [PMID 26344197]; RPL31 (BioGRID) [PMID 34079125]; RPL4 (BioGRID) [PMID 33961781]; RPL9 (BioGRID) [PMID 26344197]; RPL9P7 (BioGRID) [PMID 26344197]; RPL9P8 (BioGRID) [PMID 26344197]; RPLP0 (BioGRID) [PMID 26344197]; RPS10 (BioGRID) [PMID 26344197]; RPS11 (BioGRID) [PMID 35271311]; RPS20 (BioGRID) [PMID 26344197]; RPS24 (BioGRID) [PMID 34079125]; RPS3 (BioGRID) [PMID 33961781]; RPS5 (BioGRID) [PMID 26344197]; RPS7 (BioGRID) [PMID 26344197]; RRP1B (IntAct) [PMID 20926688]; S100P (BioGRID) [PMID 33961781].
RRP7A interacts with SERF2 (BioGRID) [PMID 33961781]; SIRT7 (BioGRID) [PMID 22586326]; SLFN11 (BioGRID) [PMID 33536335]; SNU13 (BioGRID) [PMID 22939629]; SRSF6 (BioGRID) [PMID 33961781]; STXBP1 (IntAct/BioGRID) [PMID 26186194, 28514442, 33961781]; SYT1 (IntAct/BioGRID) [PMID 28514442, 33961781]; TFIP11 (IntAct/BioGRID) [PMID 25416956, 31515488, 34133714]; TPR (BioGRID) [PMID 22939629]; U2AF1 (BioGRID) [PMID 22939629]; U2AF2 (BioGRID) [PMID 22939629]; UBE2O (BioGRID) [PMID 36273042]; UPF2 (BioGRID) [PMID 15231747]; UTP23 (BioGRID) [PMID 28082392]; WDR46 (BioGRID) [PMID 28514442, 33961781]; ZBTB48 (IntAct/BioGRID) [PMID 28514442]; ZNF330 (BioGRID) [PMID 34079125]; ZNF512 (IntAct/BioGRID) [PMID 28514442]; ZNF692 (IntAct/BioGRID) [PMID 28514442].